# PD075324

Organism: Homo sapiens
Source: Probes & Drugs

Targets (4):
- HTR1A (5-hydroxytryptamine receptor 1A): biochemical pActivity 7.62
- HTR2C (5-hydroxytryptamine receptor 2C): biochemical pActivity 5.8
- HTR2A (5-hydroxytryptamine receptor 2A): biochemical pActivity 5.8
- HTR2B (5-hydroxytryptamine receptor 2B): biochemical pActivity 5.8
